# 4-aminopyridine

Organism: Homo sapiens
Source: DSigDB
Evidence: ChEMBL activity

Targets (1):
- CYP2D6 (cytochrome P450 family 2 subfamily D member 6 (gene/pseudogene)): AC50 63.1 nM; Potency 63.1 nM
